# Gastrointestinal atresia

Organism: Homo sapiens
Source: Human Phenotype Ontology gene annotations

Genes with this phenotype in their diseases (3):
- PI4KA (phosphatidylinositol 4-kinase alpha): Combined immunodeficiency-multiple intestinal atresia (ORPHA:436252, very frequent)
- MYCN (MYCN proto-oncogene, bHLH transcription factor): Feingold syndrome type 1 (OMIM:164280, 42/77); Feingold syndrome type 1 (ORPHA:391641, very frequent)
- TTC7A (tetratricopeptide repeat domain 7A): Combined immunodeficiency-multiple intestinal atresia (ORPHA:436252, very frequent)

Genes in whose patients this phenotype was looked for and not seen (1):
- MYCN : Megalencephaly-Polydactyly Syndrome (OMIM:620748, 0/3)

Further genes annotated to more specific terms (95):
- AP1S1 (adaptor related protein complex 1 subunit sigma 1)
- AR (androgen receptor)
- ARNT2 (aryl hydrocarbon receptor nuclear translocator 2)
- BUB1 (BUB1 mitotic checkpoint serine/threonine kinase)
- BUB1B (BUB1 mitotic checkpoint serine/threonine kinase B)
- BUB3 (BUB3 mitotic checkpoint protein)
- CACHD1 (cache domain containing 1)
- CAMK2A (calcium/calmodulin dependent protein kinase II alpha)
- CDON (cell adhesion associated, oncogene regulated)
- CENPF (centromere protein F)
- CEP57 (centrosomal protein 57)
- CFAP45 (cilia and flagella associated protein 45)
- CHD7 (chromodomain helicase DNA binding protein 7)
- CHRM3 (cholinergic receptor muscarinic 3)
- CLMP (CXADR like cell adhesion molecule)
- COX7B (cytochrome c oxidase subunit 7B)
- CRIPTO (cripto, EGF-CFC family member)
- DIS3L2 (DIS3 like 3'-5' exoribonuclease 2)
- DISP1 (dispatched RND transporter family member 1)
- DLL1 (delta like canonical Notch ligand 1)
- DYNC2H1 (dynein cytoplasmic 2 heavy chain 1)
- DYNC2I1 (dynein 2 intermediate chain 1)
- DYNC2I2 (dynein 2 intermediate chain 2)
- DYRK1A (dual specificity tyrosine phosphorylation regulated kinase 1A)
- EFTUD2 (elongation factor Tu GTP binding domain containing 2)
- ERCC4 (ERCC excision repair 4, endonuclease catalytic subunit)
- FAAP100 (FA core complex associated protein 100)
- FANCB (FA complementation group B)
- FANCD2 (FA complementation group D2)
- FANCF (FA complementation group F)
- FANCI (FA complementation group I)
- FANCL (FA complementation group L)
- FBN2 (fibrillin 2)
- FBXO22 (F-box protein 22)
- FGF8 (fibroblast growth factor 8)
- FGFR1 (fibroblast growth factor receptor 1)
- FGFR2 (fibroblast growth factor receptor 2)
- FLI1 (Fli-1 proto-oncogene, ETS transcription factor)
- FOXF1 (forkhead box F1)
- FOXH1 (forkhead box H1)
- FREM2 (FRAS1 related extracellular matrix 2)
- FRYL (FRY like transcription coactivator)
- GAS1 (growth arrest specific 1)
- GLI2 (GLI family zinc finger 2)
- GMPPB (GDP-mannose pyrophosphorylase B)
- HCCS (holocytochrome c synthase)
- HESX1 (HESX homeobox 1)
- IFT80 (intraflagellar transport 80)
- ITGA6 (integrin subunit alpha 6)
- ITGB4 (integrin subunit beta 4)
- KDM3B (lysine demethylase 3B)
- MAMLD1 (mastermind like domain containing 1)
- MARK2 (microtubule affinity regulating kinase 2)
- MIR17HG (miR-17-92a-1 cluster host gene)
- MYH11 (myosin heavy chain 11)
- NDUFB11 (NADH:ubiquinone oxidoreductase subunit B11)
- NODAL (nodal growth differentiation factor)
- OTX2 (orthodenticle homeobox 2)
- PAH (phenylalanine hydroxylase)
- PAICS (phosphoribosylaminoimidazole carboxylase and phosphoribosylaminoimidazolesuccinocarboxamide synthase)
- PIGN (phosphatidylinositol glycan anchor biosynthesis class N)
- PLEC (plectin)
- POLA1 (DNA polymerase alpha 1, catalytic subunit)
- PORCN (porcupine O-acyltransferase)
- PPP1R12A (protein phosphatase 1 regulatory subunit 12A)
- PROKR2 (prokineticin receptor 2)
- PTCH1 (patched 1)
- RAD51C (RAD51 paralog C)
- RERE (arginine-glutamic acid dipeptide repeats)
- RFWD3 (ring finger and WD repeat domain 3)
- RFX6 (regulatory factor X6)
- RMRP (RNA component of mitochondrial RNA processing endoribonuclease)
- RTTN (rotatin)
- SALL1 (spalt like transcription factor 1)
- SHH (sonic hedgehog signaling molecule)
- SIN3A (SIN3 transcription regulator family member A)
- SIX3 (SIX homeobox 3)
- SIX6 (SIX homeobox 6)
- SLC25A12 (solute carrier family 25 member 12)
- SMARCD1 (SWI/SNF related BAF chromatin remodeling complex subunit D1)
- SON (SON DNA and RNA binding protein)
- SOX2 (SRY-box transcription factor 2)
- SOX3 (SRY-box transcription factor 3)
- SPINK5 (serine peptidase inhibitor Kazal type 5)
- STAG2 (STAG2 cohesin complex component)
- SUFU (SUFU negative regulator of hedgehog signaling)
- TCTN3 (tectonic family member 3)
- TGIF1 (TGFB induced factor homeobox 1)
- TRIP13 (thyroid hormone receptor interactor 13)
- WBP11 (WW domain binding protein 11)
- WDR35 (WD repeat domain 35)
- YY1 (YY1 transcription factor)
- ZIC2 (Zic family zinc finger 2)
- ZIC3 (Zic family zinc finger 3)
- ZNF699 (zinc finger protein 699)

Identifier: HP:0002589
Synonyms: GI atresia
Parent terms: is a Abnormal gastrointestinal tract morphology
Child terms with annotated genes: Esophageal atresia (38); Intestinal atresia (70)
